Therapeutic Target Database, clinical trial target

Drugs by highest clinical status
Phase 1: BIIB132; ION260

Function: Deubiquitinating enzyme involved in protein homeostasis maintenance, transcription, cytoskeleton regulation, myogenesis and degradation of misfolded chaperone substrates (PubMed:12297501, PubMed:17696782, PubMed:23625928, PubMed:28445460, PubMed:33157014, PubMed:16118278). Binds long polyubiquitin chains and trims them, while it has weak or no activity against chains of 4 or less ubiquitins (PubMed:17696782). Involved in degradation of misfolded chaperone substrates via its interaction with STUB1/CHIP: recruited to monoubiquitinated STUB1/CHIP, and restricts the length of ubiquitin chain attached to STUB1/CHIP substrates and preventing further chain extension (By similarity). Interacts with key regulators of transcription and represses transcription: acts as a histone-binding protein that regulates transcription (PubMed:12297501). Acts as a negative regulator of mTORC1 signaling in response to amino acid deprivation by mediating deubiquitination of RHEB, thereby promoting RHEB inactivation by the TSC-TBC complex (PubMed:33157014). Regulates autophagy via the deubiquitination of 'Lys-402' of BECN1 leading to the stabilization of BECN1 (PubMed:28445460). {ECO:0000250|UniProtKB:Q9CVD2, ECO:0000269|PubMed:12297501, ECO:0000269|PubMed:16118278, ECO:0000269|PubMed:17696782, ECO:0000269|PubMed:23625928, ECO:0000269|PubMed:28445460, ECO:0000269|PubMed:33157014}.
EC number: EC 3.4.19.12
Class: mRNA target
Synonyms: Machado-Joseph disease protein 1 (mRNA); Spinocerebellar ataxia type 3 protein (mRNA)
Gene: ATXN3
Target: Ataxin-3 messenger RNA (ATXN3 mRNA)
